Relations of Homo sapiens PTPN3 in curated interaction databases, through Pathway Commons

PTPN3 interacts with ACE2 (IntAct/BioGRID) [PMID 34835087, 888800000366]; ACOT8 (IntAct/BioGRID) [PMID 27432908, 27880917]; ADAM17 (IntAct/HPRD) [PMID 12207026]; AHCYL1 (BioGRID) [PMID 28675297]; AKR1C1 (IntAct/BioGRID) [PMID 25416956, 32296183]; AKT1 (IntAct/BioGRID) [PMID 25640309]; ALDH9A1 (BioGRID) [PMID 28675297]; ANKRD50 (BioGRID) [PMID 28675297]; ARL14 (BioGRID) [PMID 35844135]; ASNSD1 (BioGRID) [PMID 28675297]; ATP2B1 (BioGRID) [PMID 28675297]; BCR (BioGRID) [PMID 28675297]; CACYBP (BioGRID) [PMID 27432908, 28675297]; CD247 (HPRD) [PMID 14672952]; CD6 (BioGRID) [PMID 33961781]; CLNS1A (BioGRID) [PMID 28675297]; DGKZ (BioGRID) [PMID 28675297]; DIP2A (IntAct/BioGRID) [PMID 25416956]; DLGAP3 (BioGRID) [PMID 28675297]; DTL (BioGRID) [PMID 28675297]; EIF3A (IntAct/BioGRID) [PMID 28330616]; EIF3B (IntAct/BioGRID) [PMID 28330616]; EIF5A (IntAct/BioGRID) [PMID 28330616]; EPB41L5 (BioGRID) [PMID 28675297]; EPS15 (IntAct/DIP) [PMID 25728925].
PTPN3 interacts with ERBB2 (IntAct) [PMID 19167335]; EXPH5 (IntAct/BioGRID) [PMID 28330616]; GHR (IntAct/BioGRID) [PMID 12907755]; HEATR5B (IntAct/BioGRID) [PMID 28330616]; HRAS (BioGRID) [PMID 30639242]; HSPB1 (IntAct/BioGRID) [PMID 25277244]; IGFBP1 (IntAct/BioGRID) [PMID 28514442, 33961781]; ILF2 (IntAct/BioGRID) [PMID 28330616]; ILF3 (IntAct/BioGRID) [PMID 28330616]; INSR (IntAct/DIP) [PMID 25728925]; KANK2 (BioGRID) [PMID 28675297]; KCTD3 (IntAct/BioGRID) [PMID 27432908, 27880917, 28330616, 28675297]; KIDINS220 (BioGRID) [PMID 28675297]; KIF1A (BioGRID) [PMID 28675297]; KIF2C (BioGRID) [PMID 28675297]; LMO1 (IntAct/BioGRID) [PMID 25416956, 32296183]; LRPPRC (BioGRID) [PMID 28675297]; LZTS2 (BioGRID) [PMID 29395067]; MAPK12 (IntAct/DIP/BioGRID) [PMID 20332238, 25728925]; MAPKAPK5 (BioGRID) [PMID 36736316]; MCC (IntAct/BioGRID) [PMID 28330616, 28675297]; MET (IntAct) [PMID 19167335]; MLH1 (IntAct/BioGRID) [PMID 32296183]; MRPS22 (BioGRID) [PMID 28675297]; MRPS27 (BioGRID) [PMID 28675297].
PTPN3 interacts with MRPS35 (BioGRID) [PMID 28675297]; MRPS7 (BioGRID) [PMID 28675297]; MTMR9 (IntAct/BioGRID) [PMID 32296183]; MYORG (BioGRID) [PMID 28675297]; NXT2 (IntAct/BioGRID) [PMID 25416956]; PGLS (BioGRID) [PMID 28675297]; PLEKHF2 (IntAct/BioGRID) [PMID 32296183]; PRKD2 (BIND/IntAct/BioGRID) [PMID 15231748, 28675297]; PTCD3 (BioGRID) [PMID 28675297]; RNF111 (BioGRID) [PMID 32296183]; RPS17 (BioGRID) [PMID 28675297]; RPS6KA1 (BioGRID) [PMID 28675297, 30726710]; RPS6KA3 (BioGRID) [PMID 28675297]; SCML1 (IntAct/BioGRID) [PMID 28330616]; SCN5A (IntAct) [PMID 16930557]; SDHA (IntAct/BioGRID) [PMID 28330616]; SFN (IntAct/BioGRID) [PMID 15778465]; SHKBP1 (IntAct/BioGRID) [PMID 27432908, 27880917, 28330616, 28675297]; SLC1A5 (IntAct/BioGRID) [PMID 27432908, 27880917, 28675297]; SRCAP (IntAct) [PMID 32296183]; SRRM2 (IntAct/BioGRID) [PMID 27880917, 28330616]; TENT5D (IntAct/BioGRID) [PMID 32296183]; TFAP4 (IntAct/BioGRID) [PMID 32296183]; TJP1 (BioGRID) [PMID 28675297]; TJP2 (BioGRID) [PMID 28675297].
PTPN3 interacts with TRIM25 (BioGRID) [PMID 28675297, 29117863]; TRIM41 (IntAct/BioGRID) [PMID 32296183]; TSEN34 (BioGRID) [PMID 28675297]; UBE2O (BioGRID) [PMID 28675297]; UBE3A (BioGRID) [PMID 17166906]; VANGL1 (IntAct/BioGRID) [PMID 27432908, 27880917, 28330616, 28675297]; VANGL2 (IntAct/BioGRID) [PMID 28330616, 28675297]; VCP (IntAct/BioGRID/HPRD) [PMID 10364224, 11087817]; VDR (IntAct/BioGRID) [PMID 21119599]; VIRMA (BioGRID) [PMID 29507755]; VWA2 (IntAct/BioGRID) [PMID 32296183]; WDR6 (IntAct/BioGRID) [PMID 25416956, 32296183]; WDR70 (BioGRID) [PMID 28675297]; XPR1 (BioGRID) [PMID 28675297]; YWHAB (IntAct/BioGRID/HPRD) [PMID 9341175, 17353931, 27432908, 27880917, 28330616, 28514442 and 3 more]; YWHAE (IntAct/BioGRID) [PMID 27432908, 27880917, 28330616, 28675297, 35271311]; YWHAG (IntAct/BioGRID) [PMID 17353931, 20936779, 27432908, 27880917, 28330616, 28514442 and 3 more]; YWHAH (IntAct/BioGRID) [PMID 27432908, 27880917, 28330616, 28514442, 28675297, 33961781 and 1 more]; YWHAQ (IntAct/BioGRID) [PMID 15161933, 27432908, 27880917, 28330616, 28514442, 28675297 and 2 more]; YWHAZ (IntAct/BioGRID) [PMID 15161933, 27432908, 27880917, 28330616, 28514442, 28675297 and 2 more]; ZAP70 (HPRD) [PMID 14672952]; ZCCHC10 (IntAct/BioGRID) [PMID 25416956]; ZNF512B (BIND/IntAct) [PMID 15231748].